missing gonad arms
Caenorhabditis elegans, WormBase phenotype annotations

Animals are missing one or both gonad arms, the normally U-shaped projections of the gonad that extend into the anterior or posterior of the animal and bends back towards the center of the animal.

Identifier: WBPhenotype:0002207
Parent terms: is a somatic gonad development variant

Genes whose perturbation gives this phenotype (10):
- bub-1 (Mitotic checkpoint serine/threonine-protein kinase bub-1): (allele) WBPaper00033465
- B0286.1 (uncharacterized protein): (allele) WBPaper00026839
- pop-1 (Protein pop-1): (allele) WBPaper00005116
- dsh-2 (DiSHevelled related): (allele) WBPaper00025200
- cyk-1 (WAPL domain-containing protein): (allele) WBPaper00041258
- fkh-6 (Forkhead transcription factor fkh-6): (allele) WBPaper00026839
- cyd-1 (G1/S-specific cyclin-D): (allele) WBPaper00026839
- lin-17 (Frizzled-4): (allele) WBPaper00025200
- hmg-1.2 (High mobility group protein 1.2): (allele) WBPaper00003453
- sys-1 (Beta-catenin homolog sys-1): (allele) WBPaper00026839
